# terminal osseous dysplasia

Organism: Rattus norvegicus
Source: Rat Genome Database disease ontology annotations
Evidence codes: ISO sequence orthology

A syndrome characterized by skeletal dysplasia of the limbs, pigmentary defects of the skin, and recurrent digital fibroma during infancy that has material basis in heterozygous mutation in the FLNA gene on chromosome Xq28.

Genes annotated directly (1):
- Flna (filamin A): ISO from OMIM; ISO from ClinVar PMID:10982489

Identifier: DOID:0112149
Synonyms: digital osseous dysplasia with facial pigmentary defects and multiple frenula; ODPD; ODPF; ODPF syndrome; terminal osseous dysplasia and pigmentary defects; terminal osseous dysplasia-pigmentary defects syndrome
Parent terms: is a X-linked monogenic disease; is a autosomal dominant disease; is a pigmentation disease; is a syndrome; is a osteochondrodysplasia; is a Congenital Foot Deformities; is a Congenital Hand Deformities
